NACC2 (NACC family member 2)
Homo sapiens, ChEA3, GTEx co-expression library

Content: the 300 genes whose expression follows the factor's most closely across GTEx samples

Co-expressed genes (300):
C3orf70, ITPK1, MTSS2, NPAS3, GAREM2, ITPKB, KCNJ10, DCLK2, FAM181B, FAM168A, DTNA, GNA12, GDF1, PEA15, ROM1, PCDH9, HEPACAM, HHIPL1, LOH12CR2, GPM6B, MAGI2, PLEKHB1, ARHGEF26-AS1, DENND5A, METRN,
GPRC5B, CDH20, TTYH1, GPR37L1, POU3F2, FEZ1, PCYT1B, PSD2, SCRG1, ZCCHC24, BCAN, AGAP1, BAALC, MLC1, MIR9-1HG, ADCYAP1R1, MEGF10, TUBB2B, POU3F3, SCD5, MT3, CTNND2, RFTN2, NLGN3, GDF11,
WDFY3-AS2, MED29, PHACTR3, SEPTIN7, BCL2L2, CDK2AP1, IGIP, CLIP2, OBI1-AS1, MMD2, C18orf32, ENHO, GNAO1, OLIG1, LIX1, KIF5B, MIR9-2HG, FAM168B, SLC48A1, DAAM2, PTPRZ1, ZNF853, GNAZ, PAAF1, AIFM3,
WASF3, SLC25A18, FAM107A, TBCB, MTURN, AHCYL1, DIPK1A, PTPN11, PPP2CB, GABRG1, PAQR8, TSR2, ACBD7, SFXN5, SOX2, GRM3, OLIG2, IL17D, NCAM1, AQP4, AMER2, SDC3, STOX1, TSC22D4, FGF1,
KLHL5, RBSN, NR2E1, NDP, ATP1A2, NTSR2, CSPG5, H2AZ2, PANTR1, RAB41, TUBA1A, DPYSL2, SLC1A3, QKI, KLHL32, FMN2, RANBP3L, LINC00641, THRA, LSAMP, ANKRD40, SYT11, ATP1B2, NKAIN4, ZMYND11,
PCDHGC3, ASIC1, OMG, ASB1, GET1, NDRG2, RTL6, SELENOW, MRPS14, PRTFDC1, CRB2, CADM2, GNAQ, COA5, PRKCA, SOX8, DNAAF9, LINC01114, TP53BP2, SLC6A1, CHST10, FAM171B, NACAD, NTRK2, SOBP,
ARNT2, ADORA1, FAM171A1, POLR3H, SLITRK2, C12orf76, DIPK1C, HIPK2, PHLPP1, LLGL1, PACS2, APC2, TNR, TMEFF1, PHYHIPL, CADM4, ASPHD1, ETNPPL, FBXW11, FBXO2, MRFAP1, CPE, LRRC4B, PMP2, ZNF428,
FAM219A, DDAH1, NCAN, DYNC1LI2, LDLRAD4, B3GAT1, GPC5, SAP18, HDHD2, LHFPL3, PPP2R2B, MRO, GABRA2, CRB1, KIF6, HABP4, NGRN, SEPTIN4, C1orf122, ENOPH1, DBNDD2, SNN, MAP4, KBTBD11, ELOVL2,
MAPK4, CACNG7, ZHX3, KIAA0930, ARL3, ADAP1, CST3, KCNIP1, PALM, SEPTIN8, LINC02123, CORO2B, CKB, BCAS1, PON2, HCN2, FRMD5, LRRC3B, SCRN1, NIPA1, GRID1, TMEM229A, PSRC1, SKA2, NWD1,
TNIK, SLCO1A2, ZFR, FAM124A, RLBP1, HMX1, BDNF-AS, LYPD1, SPOCK3, SERINC1, VAC14-AS1, GOLGA7, CSAG1, TTLL7, CTNNA2, HDAC11, QDPR, OSTM1-AS1, MPP2, COPS9, RGS20, MVB12B, SLC25A23, CENPB, ALDOC,
SLC39A12, HDGFL3, FAHD2CP, ADARB2, ZSWIM9, JAKMIP2, FAM120C, SLAIN1, LINC03122, TP53INP2, GLUD1, NLGN1, APLP1, ABI2, PAQR6, ANKS1B, PPP2R2C, CBX6, COLGALT2, NTM-AS1, LINC00320, CNP, VSTM2B, GABBR1, SMOX,
SLC1A2, CABLES1, ADGRL3, AMZ1, RAP2A, FMNL2, PIP4K2A, PTBP1, ZNF271P, PKP4, TMEM151A, NCAM2, PRR18, VXN, BRD3OS, NIFK-AS1, CDIP1, NORAD, RAB31, PNMA1, TPPP, CAMK2G, RPRD1A, DYNLL2, LGI1
